Organism: Homo sapiens
Source: miRecords validated targets

Validated targets (66):
- ACTR1A (actin related protein 1A): PMID 18362358
- ANAPC16 (anaphase promoting complex subunit 16): PMID 18362358
- ASXL2 (ASXL transcriptional regulator 2): PMID 18362358
- BCL2 (BCL2 apoptosis regulator): PMID 16166262, 18362358
- BMI1 (BMI1 proto-oncogene, polycomb ring finger): PMID 19903841
- CADM1 (cell adhesion molecule 1): PMID 18362358
- CARD8 (caspase recruitment domain family member 8): PMID 18362358
- CCND1 (cyclin D1): PMID 19823025
- CDC14B (cell division cycle 14B): PMID 18362358
- CEP63 (centrosomal protein 63): PMID 18362358
- CPAP (centrosome assembly and centriole elongation protein): PMID 18362358
- CREBL2 (cAMP responsive element binding protein like 2): PMID 18362358
- DEMA1 (DPM1 ER membrane anchor 1): PMID 18362358
- DIPK1A (divergent protein kinase domain 1A): PMID 18362358
- DMTF1 (cyclin D binding myb like transcription factor 1): PMID 15131085
- ECHDC1 (ethylmalonyl-CoA decarboxylase 1): PMID 18362358
- GOLGA5 (golgin A5): PMID 18362358
- GOLPH3L (golgi phosphoprotein 3 like): PMID 18362358
- GTF2H1 (general transcription factor IIH subunit 1): PMID 18362358
- H3-3B (H3.3 histone B): PMID 18362358
- HACE1 (HECT domain and ankyrin repeat containing E3 ubiquitin protein ligase 1): PMID 18362358
- HDHD2 (haloacid dehalogenase like hydrolase domain containing 2): PMID 18362358
- HERC6 (HECT and RLD domain containing E3 ubiquitin protein ligase family member 6): PMID 18362358
- HPF1 (histone PARylation factor 1): PMID 18362358
- HSDL2 (hydroxysteroid dehydrogenase like 2): PMID 18362358
- HSP90B1 (heat shock protein 90 beta family member 1): PMID 18362358
- HSPA1A (heat shock protein family A (Hsp70) member 1A): PMID 18362358
- JUN (Jun proto-oncogene, AP-1 transcription factor subunit): PMID 18362358
- LDAH (lipid droplet associated hydrolase): PMID 18362358
- LYSET (lysosomal enzyme trafficking factor): PMID 18362358
- MCL1 (MCL1 apoptosis regulator, BCL2 family member): PMID 18362358
- MSH2 (mutS homolog 2): PMID 18362358
- MTNAP1 (mitochondrial nucleoid associated protein 1): PMID 18362358
- MYB (MYB proto-oncogene, transcription factor): PMID 18818396
- NIPAL2 (NIPA like domain containing 2): PMID 18362358
- NT5DC1 (5'-nucleotidase domain containing 1): PMID 18362358
- OMA1 (OMA1 zinc metallopeptidase): PMID 18362358
- OSGEPL1 (O-sialoglycoprotein endopeptidase like 1): PMID 18362358
- PABIR3 (PABIR family member 3): PMID 18362358
- PDCD4 (programmed cell death 4): PMID 18362358
- PDCD6IP (programmed cell death 6 interacting protein): PMID 18362358
- PHKB (phosphorylase kinase regulatory subunit beta): PMID 18362358
- PMS1 (PMS1 homolog 1, mismatch repair system component): PMID 18362358
- PNN (pinin, desmosome associated protein): PMID 18362358
- PRIM1 (DNA primase subunit 1): PMID 18362358
- PRIMPOL (primase and DNA directed polymerase): PMID 18362358
- PWWP2A (PWWP domain containing 2A): PMID 18362358
- RAB21 (RAB21, member RAS oncogene family): PMID 18362358
- RAB9B (RAB9B, member RAS oncogene family): PMID 18362358
- RAD51C (RAD51 paralog C): PMID 18362358
- RHOT1 (ras homolog family member T1): PMID 18362358
- RIDA (reactive intermediate imine deaminase A): PMID 18362358
- RNASEL (ribonuclease L): PMID 18362358
- SKAP2 (src kinase associated phosphoprotein 2): PMID 18362358
- SLC35A1 (solute carrier family 35 member A1): PMID 18362358
- SLC35B3 (solute carrier family 35 member B3): PMID 18362358
- TIA1 (TIA1 cytotoxic granule associated RNA binding protein): PMID 18362358
- TPI1 (triosephosphate isomerase 1): PMID 18362358
- TRMT13 (tRNA methyltransferase 13): PMID 18362358
- UGDH (UDP-glucose 6-dehydrogenase): PMID 18362358
- UGP2 (UDP-glucose pyrophosphorylase 2): PMID 18362358
- VEGFA (vascular endothelial growth factor A): PMID 18320040
- VPS45 (vacuolar protein sorting 45 homolog): PMID 18362358
- WIPF1 (WAS/WASL interacting protein family member 1): PMID 18362358
- WT1 (WT1 transcription factor): PMID 18362358
- ZNF559 (zinc finger protein 559): PMID 18362358

microRNA: hsa-miR-15a
